Organism: Homo sapiens
Source: ChEA3 tissue library, other lower GI
Content: genes co-expressed with the factor in samples of this tissue

Co-expressed genes (300):
GNB5 RP11-552E4.3 RPL12P16 RBMX2P2 CYCSP45 RPRML AARD AC002984.2 PUDPP2 SAA3P EMC3-AS1 RPS3AP30 SEMA6B VENTX ICAM2 XXBAC-BPG32J3.22 SPTLC1P5 POU4F2 IQCN RP11-15G8.1 AANAT MAJIN GRK1 RP11-452D2.2 RP11-421N8.1
GOLGA6D RP11-62H7.2 RP11-345J4.3 BMS1P9 RP11-700P18.2 RP11-159H3.1 B3GNT6 B3GALT1 RPL31P11 CTD-2021A8.2 SCGB3A1 ZYG11A SDR42E2 EEF1DP1 FANCD2OS SPDYE7P RP11-347H15.5 CCL22 SLC38A12 XXBAC-BPG111L9.8 PBOV1 GAPDHP72 MRPS18AP1 RP11-67P15.1 GGTLC2
TEX14 GOLGA6A MTND2P16 RP5-877J2.1 NBPF13P ACADL RP5-994D16.11 RP11-347C12.3 RP11-173G21.1 CEACAM8 F8A2 LILRA4 IGDCC3 TGM3 MTCYBP16 RP11-122G18.7 MROH8 C19orf81 CR1L UNC93B6 AQP5 ARIH2OS ZNF716 DLX3 BCDIN3D
CSF2RA MTHFD2P1 FAM110D CDKAL1 FUT8 INO80B-WBP1 CTD-2384B9.1 MIP TMPRSS11BNL CCNP TERT DDX12P C19orf67 ALG1L13P C8orf44 ASCL5 RP11-114H24.4 RP11-613M10.9 RP3-449O17.1 AC009487.6 RP11-81A22.5 CTD-2545M3.6 PMS2P2 SLC25A42 ING1
RPL7AP60 RP11-599B13.9 SEC14L4 DISP2 KCNE1 ZNF273 MAG FBXL8 AIRIM CDH7 VN1R2 DDX10P1 QPCTL CATSPER2P1 MEFV TLR7 BMS1P11 AMER3 AP000687.1 SCN11A TMEM216 POU2F3 EPO PLA2G4D ZFP91-CNTF
RASGRP3 BICDL1 LIN52 SIRT7 KIF6 H2AC19 RABEP2 IGFLR1 BCRP7 SYNPO2L C12orf43 MTCO3P12 CARS2 TNFRSF8 RP11-490K7.4 CTD-2651B20.5 H2BC15 RPL7AP31 FRMPD3 NEUROD2 GADD45B BMP2KL MORN4 NBEAP1 GTF2IRD1P1
GRM6 PDCL MAPK9 LPO ADORA2A IHO1 CXCL16 TNIP3 HOXC11 FCN3 CPAMD8 HES1 AC073551.1 MAD1L1 ACTRT3 HMGB1P39 WRAP53 OR1AB1P MTRNR2L5 DTX2P1 SHROOM1 LRG1 AFMID RP11-483G21.3 ABCC10
CTC1 CD82 RP11-229P13.2 RP11-709A23.2 TVP23C FTLP14 POPDC1 MTCO3P13 TMC6 RP11-331G2.6 CCDC188 PMAIP1 CYB5D2 PRMT9 AC012454.4 LRRC37A7P FBXL18 PRRG2 NIFKP4 MMP13 KLK11 NAT16 FAM27E3 CTD-2086L14.1 RP11-886H22.1
DUXAP7 RPUSD1 KCNJ2 DUSP2 ZNF584 ZNF821 RPL35P4 KB-1683C8.1 EIF1AY ZNF835 RP11-188C12.2 POLRMT RP11-872D17.8 RP11-144L1.8 NECTIN4 SFSWAP MFSD2B VPS35L C2orf80 COPS7B SLC51A H4C15 AS3MT SDAD1P1 NOXA1
AC012358.4 RP11-360D2.2 CLIC3 FBXW4 TTYH1 TJAP1 TCF23 FCAR MFSD2A CHAF1B MTCO2P12 MTCO2P22 AL928654.7 PTPN2 HS3ST1 SEMA4F CTD-3092A11.3 PRKCG RRP12 ID3 AC112497.1 ECD YIF1B PRR19 ADRB2
LRRC2 DDX25 TIMM50 CWC25 BORCS5 RASGRP4 AKIP1 MACROD1 GTF2F1 AICDA LRRC8E NUGGC TLK2P1 EIF2B5 CLDND2 NOL3 RDH13 PLIN5 PCBD2 LAIR1 LURAP1 SKA1 SH2D5 AP000568.2 NCCRP1
UMODL1 CNDP1 PMS2P1 ANKS3 AMD1P4 CEACAM21 ANGPT4 NPFFR1 PABIR3 MTDH RP11-819M15.2 PTGR2 ZNF80 IAPP TRUB2 C5AR1 RP11-113D6.10 ABC12-47043100G14.2 ABC8-43014700C16.1 ABC9-43961700F1.1 ABHD17AP7 AC004074.4 AC004866.1 AC004911.2 AC005042.1

Transcription factor: NR1I3 (nuclear receptor subfamily 1 group I member 3)
